Organism: Homo sapiens
Source: ChEA3 tissue library, prostate
Content: genes co-expressed with the factor in samples of this tissue

Co-expressed genes (300):
RIT1, RP1-21O18.3, AL365181.1, CTBP2P8, BNIPL, RP11-216N14.7, GATAD2B, MCL1, RP4-728D4.3, ST8SIA6, CLLU1, SLC25A44, RP11-759F5.1, CTD-2547L16.3, RPL26P9, AL360294.1, RP4-593M8.1, SNX27, CDC42SE1, RP11-603J24.7, BCAS2P2, RP11-272L13.4, C2CD4D, RPS3AP12, RP11-475E11.2,
RPL7AP15, MINDY1, CTC-539A10.7, POU5F1P4, MRPL53P1, SH2D2A, RP4-717I23.2, RP11-101O6.2, RP11-363H12.1, CLCA3P, TPRXL, MROH7-TTC4, FABP2, AIM2, RP11-216N14.5, RP5-849H19.2, RP11-430H12.2, DDI2, RPL5P4, FCRL3, UBE2L5, MIOX, AL138479.3, LENEP, TMCO2,
RP11-403I13.10, AKR1B10P2, HSPE1P25, KRT17P7, TIPE2, VSIG8, FCRL6, FOXI3, CDNF, CFAP45, THEM5, KIF19, PFN1P8, CYCSP52, RNF19B, VRTN, DNAJB7, CTSS, KRT17P5, RP11-347J14.4, FCER1A, RPS13P2, RP11-492D6.3, RP11-430G17.1, HMGB3P9,
GRID1, TUBBP10, ANXA9, TMPRSS12, KCNE1, SLAMF8, ARNT, DBIL5P2, LRRC71, THEMIS2, FCGR1A, FCGR1CP, CD1C, NTRK1, CD1D, RP11-124D2.7, SNTN, VWC2, CELF3, RP5-1198O20.5, RP1-228H13.2, VHLL, COX6CP13, PTAFR, RP11-182I10.2,
RP5-1065J22.2, AL365202.1, RXFP4, RP11-82K18.2, RPL39P6, RP11-569G9.7, FCRL1, MT2P1, AGO4, RP11-77H9.1, DNAH12, HORMAD1, RP11-272L13.2, CD1B, RP11-190A12.7, HIPK1, TCL1A, DPYD, TTC24, PLEKHO1, GAD2, GAPDHP32, RP11-451O13.1, BLACE, MAP2K4P1,
SPACA7, RP11-558F24.2, PSMD8P1, TNFRSF1B, AQP10, CA14, INSRR, C1orf56, PADI4, RP11-413E1.2, S100A5, MNDA, RAD1P2, LYSMD1, SNHG28, FGR, PRAMEF1, CSF3R, S100A9, TCF24, SYCP1, TBX19, RP4-620F22.3, OR10J2P, RP11-346I3.2,
INKA2, SDHDP6, UBE2D3P3, RP4-604A21.1, ETV3L, RP11-175P13.3, RP5-892F13.2, CYCSP51, DPPA2, RP5-908D6.1, ZDHHC18, MPTX1, AP006285.1, AP006285.2, CD1A, RP5-1118D24.2, RP5-1053E7.3, RP11-666A1.7, TMPRSS11BNL, CHIAP1, HMGN1P5, TNFSF11, RP11-540D14.8, S100A7A, IFI16,
H2BC20P, RP11-404O13.4, YTHDF2P1, PRR27, HCN3, NRBF2P3, LINGO4, NYAP2, CRTC2, PADI6, PKN2, RP3-477M7.5, RP11-428G5.7, RP11-680E19.1, AL049794.1, UTS2, TSACC, TRIM46, ODCP, APOC1P1, CFAP52, GNAT2, RNASEL, HSD3BP4, RP4-789D17.4,
C2orf80, S100A8, MTX1LP, TSPAN2, RP11-58E21.1, ENTPD7, PANO1, NBPF10, GDPD2, GARIN2, DNAH10OS, CXXC1P1, AC241377.1, RP11-235D19.2, XCR1, AC243756.1, PCDHB16, OPRM1, PINLYP, NPM1P39, CFP, GLRA3, KRT18P59, USP6NL, AC242988.1,
MIER1, GPR141, HTR3B, C1orf87, SPEN, RGSL1, NRG4, APLF, IGHVII-28-2, ELMOD1, CD53, PDE4B, S100A3, AC000367.1, ARHGEF11, SMAP2, YY1AP1, BNIP3P37, CFAP221, ABC13-48559800H2.1, GTSF1, SLC2A3P2, CH17-270A2.2, NR0B2, CIMIP5,
SEMA6C, STK40, RP11-334A14.2, KRT8P45, SEC63P1, RP11-484L7.1, UBQLN4P1, GBP2, RP11-454F8.2, RLF, RP11-382D8.5, PYHIN1, SLAMF6, SEMA4A, RP3-476K8.4, TENT5C, RP11-335G20.7, PADI2, CD160, RP11-606M12.1, HSPD1P6, RP11-175B9.3, FCGR1BP, SLC2A14, RP11-44F14.1,
FNDC7, TMEM221, RSBN1, PRDM9, PGA3, VN1R2, PRDM2, PGCKA1, AC009977.1, CIMAP2, RBMXL1, EFHB, RP11-182I10.1, RP11-201O14.1, ECM1, GBP5, VWCE, RP11-458I7.1, ATP1B4, MEF2D, RPL21P135, CIART, RP11-274B21.12, TSEN15P2, CHP2

Transcription factor: ETV3 (ETS variant transcription factor 3)
